# aspc1

Organism: Homo sapiens
Source: Harmonizome dataset GeneRIF Biological Term Annotations
Set type: biological term
Association: gene-biological term associations from literature-supported statements describing functions of genes
Measurement: association by literature curation

Genes (9):
- DNMT3B (DNA methyltransferase 3 beta)
- TP53 (tumor protein p53)
- IKBKB (inhibitor of nuclear factor kappa B kinase subunit beta)
- CXCR4 (C-X-C motif chemokine receptor 4)
- CXCL12 (C-X-C motif chemokine ligand 12)
- CHUK (component of inhibitor of nuclear factor kappa B kinase complex)
- MIR31 (microRNA 31)
- IGF1 (insulin like growth factor 1)
- DNMT1 (DNA methyltransferase 1)
